pheochromocytoma/paraganglioma syndrome 5
Saccharomyces cerevisiae S288C, Alliance of Genome Resources disease annotations

A paraganglioma characterized by the development of neuroendocrine tumors, usually in adulthood that has material_basis_in heterozygous mutation in the SDHA gene on chromosome 5p15.

Identifier: DOID:0061220
Synonyms: Paragangliomas 5; PGL5; PPGL5
Parent terms: is a Hereditary Paraganglioma-Pheochromocytoma Syndromes
Evidence codes: IEA electronic annotation

Associated genes (2):
- SDH1 (succinate dehydrogenase flavoprotein subunit SDH1): implicated via orthology, IEA based on SDHA (Hsa)
- SDH9 (succinate dehydrogenase SDH9): implicated via orthology, IEA based on SDHA (Hsa)
